Platelet activating factor
Homo sapiens, DSigDB

Evidence: text mining of abstracts

Genes named with it (49):
- ABCA1 (ATP binding cassette subfamily A member 1): PMID 24289152, 22450804, 22769014, 21889331, 21063106, 21063106
- ACKR5 (atypical chemokine receptor 5): PMID 20331604, 21436722, 24337644, 22734465, 22570732, 22790593
- ATP8A2 (ATPase phospholipid transporting 8A2): PMID 21370733, 24742674, 21960521, 23296979, 19754669, 22790593
- AURKB (aurora kinase B): PMID 24721622, 19910444, 20074623, 20074623, 21219440
- CASP3 (caspase 3): PMID 20431963, 22079430, 23335025, 20304020, 19237210, 22194647
- CBL (Cbl proto-oncogene): PMID 23253723, 22080084, 24339378, 24337644, 24508264
- CCL11 (C-C motif chemokine ligand 11): PMID 24986612, 20685403, 23773659, 22734465, 20495064, 23140447
- CCL5 (C-C motif chemokine ligand 5): PMID 21338585, 23773659, 20495064, 22662117, 22194647
- CDH5 (cadherin 5): PMID 22837164, 20423922, 24778164, 20542878, 22777005
- CDT1 (chromatin licensing and DNA replication factor 1): PMID 24164378, 23816407, 23816407, 20870297, 20870297
- CSF2 (colony stimulating factor 2): PMID 20571290, 24706039, 23730995, 23730995, 20187806, 20187806
- CYCS (cytochrome c, somatic): PMID 23222364, 20431963, 24280029, 20304020, 19237210
- EDN1 (endothelin 1): PMID 22534337, 22534337, 19940814, 19940814, 21183623, 21183623
- EGF (epidermal growth factor): PMID 22458960, 20571290, 24721622, 19965607, 23911909
- F9 (coagulation factor IX): PMID 20689709, 20528879, 21228317, 22081707, 23871985, 20885009
- FECH (ferrochelatase): PMID 24986612, 22019643, 21576984, 23773659, 22194647
- GUSB (glucuronidase beta): PMID 20550196, 21942812, 23189736, 20707194, 21246822, 21473152
- ICAM1 (intercellular adhesion molecule 1): PMID 21056030, 24164378, 21436722, 20870297, 20870297, 24337644
- IL10 (interleukin 10): PMID 22542595, 24130805, 21281802, 19672095, 23915715, 24884881
- IL13 (interleukin 13): PMID 23562190, 21162645, 21698213, 21900866, 19672095, 24191914
- IL1B (interleukin 1 beta): PMID 23673285, 23019955, 20454616, 20454616, 21878382
- IL27 (interleukin 27): PMID 22152774, 22013287, 22013287, 22627375, 21790535, 21281802
- IL5 (interleukin 5): PMID 23525348, 20733320, 20495064, 24191914, 23140447
- IL6 (interleukin 6): PMID 22430230, 22152774, 22152774, 22081707, 22761540, 24339378
- IRF6 (interferon regulatory factor 6): PMID 20169191, 24742674, 24002061, 24977477, 20395555, 20976181
- KNG1 (kininogen 1): PMID 22960205, 20187806, 23563042, 20345734, 20542878, 23073630
- LPCAT3 (lysophosphatidylcholine acyltransferase 3): PMID 25038648, 24742674, 24742674, 24742674, 20663880, 24002061
- MAPK3 (mitogen-activated protein kinase 3): PMID 24289152, 20398184, 23043861, 20495064, 20495064, 21642540
- MMEL1 (membrane metalloendopeptidase like 1): PMID 21257713, 22285483, 23332730, 22541106, 20433310, 20669673
- MMP2 (matrix metallopeptidase 2): PMID 24189491, 24189491, 22333285, 22333285, 23911909
- MMP9 (matrix metallopeptidase 9): PMID 21071047, 21071047, 24189491, 22828048, 21816488, 23911909
- MPO (myeloperoxidase): PMID 22223848, 23209346, 22019643, 24833903, 21094990, 21153821
- OPTN (optineurin): PMID 20602537, 22081707, 20616304, 22761540, 24373549, 24370750
- PCLAF (PCNA clamp associated factor): PMID 22542654, 20689709, 21887455, 21873500, 23480708, 20048657
- PLA2G1B (phospholipase A2 group IB): PMID 24744875, 20531249, 23855209, 22954769, 24907600, 24907600
- PLA2G4A (phospholipase A2 group IVA): PMID 20431963, 20374666, 21633536, 24907600, 21819560, 24158429
- PLA2G7 (phospholipase A2 group VII): PMID 22087726, 22224584, 21183738, 21948973, 21948973, 21432021
- POLD4 (DNA polymerase delta 4, accessory subunit): PMID 20637897, 21432021, 21298035, 22450804, 24628121, 21889331
- POTEF (POTE ankyrin domain family member F): PMID 22837164, 20016469, 21380808, 21320472, 24778164, 21576984
- PPT1 (palmitoyl-protein thioesterase 1): PMID 20616304, 20616304, 21960521, 24267366, 19672095, 21103419
- PTAFR (platelet activating factor receptor): PMID 21473794, 22211638, 23070058, 20637897, 23260771, 22458960
- SELL (selectin L): PMID 24853753, 21071047, 24706039, 23324884, 24069041, 25013355
- SMPD1 (sphingomyelin phosphodiesterase 1): PMID 19926744, 22246702, 20502002, 20502002, 23801928, 22177013
- TLR4 (toll like receptor 4): PMID 20663880, 20346412, 20976181, 21878382, 21878382, 21878382
- TNF (tumor necrosis factor): PMID 20492565, 21082032, 20637897, 20016469, 21804199, 23209346
- TPSD1 (tryptase delta 1): PMID 23040367, 21094990, 20519886, 20521843, 20109740, 21191104
- TRAPPC9 (trafficking protein particle complex subunit 9): PMID 23801928, 21775525, 20502001, 22269222, 23801921, 22561748
- VEGFA (vascular endothelial growth factor A): PMID 20163539, 22458960, 20961214, 20687387, 24280029, 21325822
- VTRNA1-1 (vault RNA 1-1): PMID 21960521, 19959817, 22790593, 21103419, 21219440
